DGIdb Drug Targets 2026
Organism: Homo sapiens
Source: Harmonizome
Sets of proteins targeted by drugs by data aggregation

SLC25A4 (CARBOXYATRACTYLOSIDE)
P2RY4 (PSB-16133)
MTOR (GDC-0349)
MRPL36, RPSA (ERYTHROMYCIN LACTOBIONATE)
CDK5, GSK3B, CDK1, CYP2C9, CYP2C19, CYP1A2 (CDK1/5 INHIBITOR)
PKD2L1 (HCL)
PTGER3, PTGER1 (SC-51322)
RET (RET INHIBITOR FHND5071)
PROKR2, PROKR1 (PROKINETICIN-2)
GNRHR (TRIPTORELIN PAMOATE)
KAT2B (N-(3-AMINOPROPYL)-2-NITROBENZENAMINE)
INSR (INSULIN PURIFIED PORK)
PIM2, PIM1 (COMPOUND 28 [PMID: 30624936])
MAOB, MAOA (PARGYLINE HYDROCHLORIDE)
GMNN (OXIBENDAZOLE)
F8 (EFANESOCTOCOG ALFA)
HLA-DRB1 (INFLUENZA VACCINE)
PTH1R, PTH2R, CASR (PARATHYROID HORMONE)
EGFR (COMPOUND 56 [PMID: 8568816])
GNRHR (LINZAGOLIX CHOLINE)
ORAI1 (CRAC CHANNEL INHIBITOR 5B [PMID: 26256403])
CCR3 (BMS COMPOUND 87B)
TNFRSF8 (SGN-30)
CSNK2A2, CSNK2A1 (COMPOUND 2C [PMID: 22115617])
LPAR4 ([1-BROMO-(3S)-HYDROX-4-(PALMITOYLOXY)BUTYL]PHOSPHATE)
IFNA2, IFNAR2, IFNAR1, JAK2 (ROPEGINTERFERON ALFA-2B)
TESK1, TESK2, LIMK2, LIMK1 (COMPOUND 35 [PMID: 22902653])
ITGA2B, ITGB3, FGG, FGA, FGB (EPTIFIBATIDE)
RXRA (PHYTANIC ACID; A branched-chain saturated fatty acid consisting of hexadecanoic acid carrying methyl substituents at positions 3, 7, 11 and 15. (Chemical Entities of Biological Interest Ontology, CHEBI_16285))
CYP7A1, CYP11A1, CYP11B1, CYP19A1 ((2S,4S)-KETOCONAZOLE)
